Organism: Homo sapiens
Source: Harmonizome dataset DISEASES Text-mining Gene-Disease Association Evidence Scores 2025
Set type: disease
Association: gene-disease associations from automated text-mining of biomedical literature
Measurement: association by text-mining

Genes (825):
MUSK, PABPN1, KIF21A, FOXL2, POLG, CKMT2, CKMT1B, CKM, CKB, DOK7, CHRNE, RAPSN, COLQ, PHOX2A, TWNK, RYR1, LRP4, POLG2, TYMP, MTM1, RRM2B, TTN, ACHE, AGRN, DNM2,
ECEL1, BRPF1, TUBB3, AFG3L2, KAT6B, SPG7, SNN, CHRND, CHRNA1, SHOC2, LRP12, CRP, PTPN11, SOS1, DGUOK, PABPC1L2A, CHRNB1, SLC25A4, GSDMA, BCHE, PABPC4L, POMC, PAX6, PREPL, PABPC5,
SURF1, ZNF462, ZFHX4, STAC3, KCNA4, PIK3C2A, ALG14, NOTCH2NLC, SCN4A, SELENON, CHRNG, NF1, PABPC1L, PABPC3, NOTCH2NLA, GFPT1, GMPPB, MPV17, SUCLA2, GIPC1, ACTG1, BIN1, ALB, DPAGT1, PRL,
PJVK, LZTR1, GSDMD, MGME1, DMPK, CASP1, CD4, COL25A1, PNMA2, MB, UBE3B, DDC, INS, PABPC4, SYT2, TPM2, RILPL1, TMEM67, SUCLG1, IGF1, ACE, CD8A, MAP2K2, NIPBL, SLC5A7,
SMAD9, GPT, GSDME, GSDMC, MYH14, MYOT, PIEZO2, DHCR7, AHI1, MYH2, BRAF, IL1B, IL6, CHAT, MAOA, A2ML1, DNAH8, NT5C3A, PRTN3, COL13A1, CC2D2A, CNTN4, FBXL4, MAOB, CEP290,
CNBP, TH, COLEC11, MYO9A, DAG1, FKRP, GSDMB, NPHP1, SLC19A3, SLC18A3, F2, CPLANE1, TAC1, CHD7, RYR2, TK2, PLEC, SMC1A, DNA2, CNTNAP2, RASA2, TNF, AMPH, MYH7, DYSF,
MOG, RPGRIP1L, PABPC1, MYH3, CS, COQ8A, MAP2K1, F3, SYP, KAT6A, ACTA1, ZC4H2, ROBO3, LAMA2, PDCD1, MME, CD5, NDUFB8, KIAA0586, SOS2, FMR1, NRAS, ENO2, DMD, SNAP25,
TG, CD274, DPYSL5, SOX10, RNASEH1, IGLON5, FOXC2, CLCN1, CASP5, PDSS1, CACNA1S, COQ2, CCDC78, TP53, TMEM216, LGI1, CYCS, IL18, ALX4, KBTBD13, SLC25A1, KMT2D, MFN2, FOXC1, KLHL40,
HCRT, TWIST1, AIM2, CD34, ANO5, CAV3, TUBB2B, SCO2, PITX2, ANKRD11, TMEM70, GPX4, QDPR, MASP1, TPO, HPGD, SPEG, NCAM1, ACTB, SMC3, CTLA4, TPM3, PHOX2B, NOBOX, TRIM33,
ANOS1, CD99, SMCHD1, MLKL, ARMC9, BCL6, NEB, ALX3, CD68, NGF, IFNG, NLRC4, SOX1, MEAF6, FGD1, SLC6A3, TRIM8, GAPDH, DBH, TNNT3, LTA4H, RRAS, SSBP1, CD99L2, CD79A,
VAMP1, MYPN, SPRED1, FOXE3, BCL2, GCH1, SLC18A2, MKS1, KRAS, KIF7, CD1A, SHH, PDYN, HRAS, ZIC4, SETD5, BDNF, OFD1, CACNA1A, OPRM1, OPA3, SLC52A3, MPO, CASP3, VPS13B,
SLCO2A1, CD1E, ACE2, KDM6A, TNNI2, FXN, COQ9, ARL13B, GAD2, PDSS2, MAF, ETFDH, NDUFV1, CD1B, PXDN, TFAM, TMEM11, FCGRT, COLEC10, SMARCB1, NLRP1, CAPN3, PXDNL, FGFR2, ATAD3A,
TGFB1, KRT7, PLA2G2A, FGFR3, LONP1, PDHA1, CD1C, PROKR2, UQCRC2, MTMR14, FIGLA, MTOR, TMEM126A, MRAS, NDUFAF6, GFAP, OTX2, SOX3, CREBBP, ATXN7, ARID1B, PANX1, MYH8, CD19, WT1,
CRH, CSPP1, ENTPD2, ACAD9, GFER, TRMU, COQ6, IL10, SPECC1L, COX10, NR5A1, YARS2, MICU1, LY86, FGFR1, POLRMT, CASP8, FKTN, NOP56, POTEF, PLEK, PLEK2, MYOG, MYOD1, MBP,
GNRH1, MRPS22, MED12, NLRP3, AIFM1, NDUFS4, RIPK3, AGK, GPT2, RAD21, AVP, PPP1CB, HMGCR, PYGM, CD1D, PTPRC, ING5, LMNA, ERBB2, FOS, DARS2, MEFV, KCNA3, NAXE, HDAC8,
AIRE, CPNE9, RIPK1, PAX3, ELN, NDUFAF5, BMP15, TMEM231, SST, TNFRSF8, ACSL4, SRY, PYROXD1, SLC52A2, SDHA, VIP, CACNA1E, ETHE1, FGF8, GNAL, SIX2, NF2, MBNL1, BRCA1, NDUFS2,
LDB3, KIT, ESR1, TMEM237, SOX9, COL6A2, SPR, FBN2, NBPF19, GDF9, TIMM8A, TLR4, COX15, ADNP, VDAC1, CEP41, AARS2, IL2, TCTN3, PROK2, ITPR1, TSHR, TUBA1A, TCOF1, PAX7,
EFNB1, SGCA, AKT1, UPP1, SOHLH1, BCS1L, WNT1, SPG11, SPAST, HS6ST1, MYH6, MYBPC1, SLC3A1, CP, ATXN10, TNNT1, DNTT, IL1A, COL2A1, SCO1, SIX5, NGLY1, PUS1, IFNA1, CREB1,
SIX3, TUBB4A, NTRK1, COL6A3, AMH, WNT4, GJB1, TRPV1, SI, NDUFV2, MGAM, ZFHX2, CHST14, FLNC, MYC, LPCAT3, ALK, HYLS1, MTFMT, JUN, IL17A, LMOD3, VCP, TOR1A, TOR1AIP1,
COQ8B, P4HB, NDUFS1, EGF, PYCARD, HSPA5, FOXRED1, AFP, ZIC2, SMN1, WFS1, SERAC1, SALL4, ISCU, PIK3CA, SQSTM1, SV2A, KMT2A, TNNI3, H3-3B, CCDC174, FOXP1, UNC13A, TRIM21, DPP6,
NFASC, IGFBP3, MTO1, THAP1, ZNF541, SGCE, PGR, BTD, TCTN2, EGFR, NINJ1, SLC30A9, SEMA3A, C2CD3, ACO2, FBN1, LHX8, GATA3, IGHMBP2, KCNJ2, KCNC3, ATP1A3, EMD, TARDBP, CELF1,
KNG1, FST, GZMB, GNE, TNFRSF25, NR0B1, POMT2, CTNNB1, AHDC1, GSN, TMEM240, FAM149B1, SMN2, CXCL8, RMND1, HTR1A, TBL1X, KAT2A, TBP, POMT1, YME1L1, LARS2, RRAS2, ATP2A1, CLPP,
HACD1, BMP4, PTH, IFNA2, KAT7, COQ4, AFF2, FSHB, FERD3L, RERE, SPN, COL1A2, PPP2R2B, SDC1, UCN, ANO10, PRKN, APTX, SHANK3, HMGB1, FREM1, TEFM, MARVELD1, NPPB, SGCD,
CHCHD10, AIFM2, CSF3, DNM1L, TRDN, TPK1, COL6A1, NDUFAF4, GH1, KAT2B, GDAP1, KRT5, H3C13, ATP8A2, NDUFS7, CNTN6, ALX1, H3-5, H3-4, IFNA5, RASA1, CHN1, LRPPRC, H3C12, BANF1,
SRC, HSD17B4, GDF15, TBX1, COL5A2, SDHB, CCDC169-SOHLH2, TFAP2A, C5orf52, CRYAB, CYP19A1, CASQ1, DNER, MCM9, DPP10, SRGAP3, SLC52A1, PIK3CG, CEP120, MAPK3, SOHLH2, FRMD7, GAL, DMRT1, IFNA8,
CRBN, ATP4A, CHD4, MYF6, MITF, PIK3CD, PECAM1, IFNA13, IL4, PIK3CB, TFRC, KANSL1, PTGS2, KRT20, CNTNAP1, MECP2, MCM8, KLHL41, HCLS1, EP300, AR, UTRN, REN, ACTN2, FAM170B,
IFNA16, DNAJB6, IFNA10, GAA, IFNA7, IFNA21, IFNA14, ATP2B2, POMGNT1, IFNA6, LAMA5, ATN1, TEDC1, AGFG1, TRAF7, IFNB1, ATP12A, FOXG1, IFNA4, GJB2, BRCA2, RAB3GAP1, SYNGAP1, NDUFS3, SGCG,
PAX5, FGF2, CEACAM5, HTR1B, RCVRN, PINK1, PPARGC1A, GPRASP2, EARS2, ECHS1, IFNA17, VSX2, RABIF, SNCA, ANO3, GZMA, SETX, GDNF, FKBP10, CNTN1, MORC3, SOX2, FLNA, STIM1, CASP9,
EIF2B2, SIRT1, ZNF699, B2M, PAPOLG, SMARCE1, NEK7, TCF12, TIMM13, MYF5, IFIH1, NFKB1, CTTN, HLA-DRB1, TNXB, RUNX2, PAX2, KIF1A, UPP2, SMARCA4, TCTN1, NDUFAF8, DR1, SLC7A11, MFF,
TMEM38B, B9D1, RYR3, RAB3GAP2, DSTN, NDUFAF2, GPR143, ATXN3, SLC25A46, HMOX1, ACR, SERPINC1, SIX1, FAT1, C3, HTT, DHX34, DRD2, ADCYAP1, SEC24D, FSHR, EGR3, MED13L, COL1A1, GATA4,
DNAJC19, FOXP3, PRIMPOL, GALC, RARS2, FGF17, CDKN2A, NDUFAF1, MRPS16, FGF9, PMP22, MNX1, NUBPL, NFS1, GPR27, MEN1, ACTN3, IMMP1L, PDHX, AGT, SLC6A2, SACS, FDX2, DUX4, MAB21L1,
PTGFR, ASXL2, HFM1, CNTLN, OPA1, CCL2, ELP4, FGF3, TFB2M, NPY, CSH2, CNDP2, TOMM20, HSPG2, PANK2, CDC42, SYNE1, CRISP1, COL5A1, COX6B1, ACADVL, RHO, FGF21, NPAS1, ALG3,
CANX, SPRY1, KIFBP, MSTO1, PARL, PRPS1L1, OSCAR, SMARCA2, MAG, TRPA1, MBNL2, SERINC4, JPH1, MEIS3, RBFOX3, ADRB2, HTR2A, TAB2, FGF10, ZMYND11, PTEN, CR2, DMRT2, WDR37, SAE1

Set: Ptosis
An eye disease characterized by the drooping or falling of the upper or lower eyelid. (Human Disease Ontology, DOID_0060260)
